Gene list: swine
Species: Homo sapiens
Database: Harmonizome dataset GeneRIF Biological Term Annotations
Set type: biological term
Association: gene-biological term associations from literature-supported statements describing functions of genes
Measurement: association by literature curation

Genes (18):
- ADIPOQ (adiponectin, C1Q and collagen domain containing)
- ANGPT1 (angiopoietin 1)
- CD55 (CD55 molecule (Cromer blood group))
- CDKN1C (cyclin dependent kinase inhibitor 1C)
- CHRNA3 (cholinergic receptor nicotinic alpha 3 subunit)
- CHRNB2 (cholinergic receptor nicotinic beta 2 subunit)
- CXADR (CXADR cell adhesion molecule)
- FOLH1 (folate hydrolase 1)
- GHRL (ghrelin and obestatin prepropeptide)
- HLA-G (major histocompatibility complex, class I, G)
- HSPA1A (heat shock protein family A (Hsp70) member 1A)
- MX1 (MX dynamin like GTPase 1)
- NOS3 (nitric oxide synthase 3)
- RHO (rhodopsin)
- RLN2 (relaxin 2)
- SMN1 (survival of motor neuron 1, telomeric)
- TFPI2 (tissue factor pathway inhibitor 2)
- TLR4 (toll like receptor 4)
